# mitotic G1/S phase transition delay following nitrogen starvation-induced G1 phase arrest

Organism: Schizosaccharomyces pombe
Source: PomBase single-locus phenotype annotations

A cell cycle phenotype in which the G1/S transition of the mitotic cell cycle begins later than normal after the cell has been arrested in G1 phase due to nitrogen starvation. The duration of G1 arrest is thus longer than normal.

Genes whose perturbation gives this phenotype (3):
- cig2 (G1/S-specific B-type cyclin Cig2): cig2delta (deletion, Other) PMID:8657126
- cnd2 (condensin complex non-SMC subunit Cnd2): cnd2-1 (amino_acid_mutation, Not assayed or wild type, Other) PMID:12000964
- top3 (DNA topoisomerase III): top3-134 (unknown, Not assayed or wild type, Flow cytometry data) PMID:15340008

Identifier: FYPO:0003438
Synonyms: delayed cell cycle progression through mitotic G1/S phase transition following cell cycle arrest in mitotic G1 phase in response to nitrogen starvation; mitotic cell cycle delay at G1/S transition following nitrogen starvation-induced G1 phase arrest; mitotic G1/S phase transition delay after recovery from nitrogen starvation-induced G1 arrest; mitotic G1/S transition delay following nitrogen starvation-induced G1 phase arrest
Parent terms: is a mitotic G1/S phase transition delay
